Relations of Homo sapiens ITGB1BP1 in MSigDB transcription factor motif sets, through Pathway Commons

ITGB1BP1 has its expression controlled by ELK1; NRF1.